Organism: Homo sapiens
Source: miEAA, miRPathDB GO Biological process mature

microRNAs (19):
hsa-miR-30e-3p, hsa-miR-34a-5p, hsa-miR-193a-3p, hsa-miR-203a-3p, hsa-miR-33b-5p, hsa-miR-27a-3p, hsa-miR-513c-3p, hsa-miR-30a-5p, hsa-miR-125a-5p, hsa-miR-30a-3p, hsa-miR-29a-3p, hsa-miR-513a-3p, hsa-miR-3606-3p, hsa-miR-205-5p, hsa-miR-26a-5p, hsa-miR-15a-5p, hsa-miR-148a-3p, hsa-miR-29b-3p, hsa-miR-214-3p

microRNA set: regulation of mitochondrial outer membrane permeabilization involved in apoptotic signaling pathway
